Organism: Homo sapiens
Source: Harmonizome dataset DrugBank Drug Targets
Set type: drug
Association: protein-drug associations by manual literature curation
Measurement: association by literature curation

Genes (18):
RARRES1, CYP4A11, CYP3A7, CRABP2, CRABP1, RXRB, CYP1A1, NR0B1, GPRC5A, CYP2C8, CYP3A5, CYP2A6, CYP2C18, ALDH1A1, CYP2B6, ALDH1A2, RARG, RXRG

Gene set: Tretinoin
Link: http://www.drugbank.ca/drugs/DB00755
